Roseburia hominis A2-183: curated Gene Ontology annotations
Source: UniProt-GOA
Evidence codes: EXP inferred from experiment

propionate CoA-transferase activity (molecular function, GO:0018729)
- RHOM_13820 (Butyryl-CoA:acetate CoA-transferase): enables, EXP PMID:16385128
